# ZNF76 (zinc finger protein 76)

Organism: Homo sapiens
Source: ChEA3 tissue library, hematopoietic
Content: genes co-expressed with the factor in samples of this tissue

Co-expressed genes (300):
CTB-1144G6.5, IQCF2, RP11-368J21.4, WARS1P1, GJA8, EIF4A1P12, LPAR2, BEND3P2, PAFAH2, CTD-2547E10.3, AP002381.2, RPL12P25, SLC35F3, STAT4, CCDC150P1, RP11-182E14.1, CTD-2547E10.6, CREM, ARHGAP12, CMKLR1, RP11-1212A22.7, RGS7, RBMX2, GGACT, CHST7,
SPTLC1P5, NPIPB9, SNX29P1, BTBD8, CYP2D6, ZNF619P1, RP11-330H6.5, AC019097.7, TBL2, SCOC, VAV2, PRCP, RP11-468O2.1, RP11-622A1.1, CYTH4, RGS1, TOP3BP1, SUB1P4, JADE1, RP11-100G15.10, HEXIM1, CTD-2165H16.3, OPN3, NKIRAS2, HS3ST1,
PDZK1P1, SZT2, TBC1D10B, AC009120.3, RP11-5A11.1, AURKAP1, EIF4EP1, SNX18P25, CTD-3107M8.2, GNMT, CSGALNACT2, SFT2D2, FSAF1, RPL26P34, MPPE1, OAS1, RP11-589M4.2, L3MBTL2, USP27X, TXNP3, RPL34P1, ATP2B2, GK2, ZNG1C, ARPP19,
KATNIP, TMEM234, ALKBH3, COPG1, NUDT17, MIEN1, TACC1, TCEA2, AC005534.6, ZNF837, CT45A2, TMEM35A, B4GALT6, RPLP2P1, PRCC, SLC22A4, ISY1, CRLS1, IFT81, TLR9, PRY, STAG3L5P, CAB39L, CCL26, GZMB,
NRDC, TSC22D4, PJVK, HDAC11, RPS27P14, BICD2, SMIM29, SLC35B1, FAM81B, TPCN1, ACADS, NUCKS1P1, HNRNPA1P57, SEPHS2, RPS15AP5, HMGB3P22, CDK19, PACSIN1, HYI, PRY2, NPY6RP, NOC4L, RP11-58A11.2, PPP1R14A, TREX2,
PLD6, PRMT2IP, NIPA2, YTHDF3, TSPYL2, FBXL14, AP000350.6, SH3D19, PUS7, RPSAP6, TICAM2, MRPL53P1, PRR22, ZNF689, CUL9, RP11-3K24.1, OPCML, SLC35E2B, RP11-314A20.1, RP4-791K14.2, CCDC186, TM9SF4, ATP6V1F, ZBTB22, AP000349.1,
AP000349.2, RP11-14C10.2, MEX3C, PIBF1, INPP4A, WNT10A, S100PBP, RUBCNL, ACCS, SLC23A2, POGLUT2P1, NDUFA10, HCST, AC006445.7, AC087392.1, ARHGEF1, TCF4, IZUMO4, SLC9A8, SNX18P1Y, IL23A, RPL5P23, HSPA8P7, RNF38, SLC16A6P1,
ZC3H4, MZF1, RP5-966M1.6, MARS1, RP11-99A14.1, ORAI3, PUS7L, PPRC1, RP11-570G20.1, SMIM3, NAPG, CCDC61, ENOX2, CEBPZ, STEAP1B, PSMD8P1, TREX1, RBL2, DHTKD1, BAIAP2L2, AC109486.1, SERBP1P1, POLDIP3, RP11-801G16.2, GOLGA8F,
HIPK2, SRPRB, TOR3A, RP5-937E21.8, RP11-365O16.1, CFAP97, DELE1, CSPG4P5, LAPTM4BP2, RP4-663N10.3, AC008069.2, RP11-159H20.3, OR52E6, ZNF965P, RP11-321L2.3, PHETA1, HAPLN4, IRF8, EVI2B, RPE65, KIRREL1, AC069154.4, FAM197Y3, PDGFD, RHOT2,
MICALL1, OR9S24P, IL3RA, AP000580.1, CAVIN2, HMGN1P11, SNX18P4, CCDC50, CLEC4C, RPS20P25, SINHCAF, RBKS, SLC43A1, RP11-399F4.1, AK3, MYO9B, HIGD1A, AC092106.1, MARK2, PDRG1, RP11-320A16.1, KLHL22, TMEM198B, ZNF22, CTB-2L9.1,
RPL23AP95, FBXO42, PDCL3P6, CYTIP, AC005229.7, SLC12A4, KIF9, PA2G4P4, MMP11, LRRC24, SLC25A1, SPA17P1, ZGPAT, TBC1D9B, TMEM208, GSPT2, C11orf71, AC005019.2, PLP2, NCOA1, HIGD2A, RP11-420K10.1, RP11-281P11.1, EIF4A1P3, ACSF3,
MOSPD1, RABGAP1, OR7E91P, CTD-2224J9.4, CNPY3, RP11-111F5.6, ACAD10, RP11-510M2.4, SNTG2, TMEM38A, FBXW9, SERPINF2, MUC21, CREBZF, AC006987.4, RP11-366M4.2, PCIF1, SLX4IP, VAMP1, CTCF, SLC15A4, ZNF814, DEFB4A, YWHAEP5, CHM
